Organism: Mus musculus
Source: miEAA, GO Annotations indirect mature

microRNAs (1):
mmu-miR-26a-5p

microRNA set: mineralocorticoid metabolic process (GO:0008212)
